Gene set: nuclear membrane organization (GO:0071763)
Species: Drosophila melanogaster
Database: FlyEnrichr library GO Biological Process GeneRIF Predicted zscore
Set type: genes predicted for the term from their co-expression with genes already linked to it

Genes (37):
ana1, Bub1, cmet, Dcr-1, E(bx), east, enok, fs(1)h, hang, Ino80, jumu, kis, kto, kug, kuz, mask, mei-41, Mi-2, nej, Nipped-A, Nup153, Nup358, PDZ-GEF, pod1, Polr2A,
rno, robo1, rod, scny, shn, Smurf, Spc105R, spen, sstn, Taf4, trr, Wnt5
